Gene list: GOBP_POSITIVE_REGULATION_OF_CD4_POSITIVE_ALPHA_BETA_T_CELL_ACTIVATION
Species: Homo sapiens
Database: MSigDB 2026.2.Hs, GO biological process
Description: positive regulation of CD4-positive, alpha-beta T cell activation
Exact source: GO:2000516

Members (39):
ANXA1, AP3B1, BRD2, BRD4, CCL19, CD160, CD55, CD80, CD81, CD86, EP300, FOXP3, GPR65, HLA-DRA, HLA-DRB1, HLA-DRB3, IL12B, IL12RB1, IL18, IL23A, IL23R, KLHL25, LGALS9, MALT1, MIR21,
NCKAP1L, NFKBID, NFKBIZ, NLRP3, OPA1, PRKCQ, PRKCZ, RARA, SOCS1, SOCS5, TGFBR2, TNFSF4, XCL1, ZBTB7B
